mmu-miR-6374
Mus musculus, DIANA-TarBase v9

Targets supported by HITS-CLIP (3):
Eef2, Tspyl3, Akr1a1
